microRNA set: cell surface (GO:0009986)
Species: Rattus norvegicus
Database: miEAA, GO Annotations indirect mature

microRNAs (41):
- rno-miR-494-3p
- rno-miR-199a-5p
- rno-miR-221-5p
- rno-miR-181a-5p
- rno-miR-93-5p
- rno-miR-30a-5p
- rno-miR-99a-5p
- rno-miR-125a-3p
- rno-miR-203a-3p
- rno-miR-146a-5p
- rno-miR-34a-3p
- rno-miR-455-5p
- rno-miR-133b-3p
- rno-miR-124-3p
- rno-miR-21-5p
- rno-miR-29a-3p
- rno-miR-34a-5p
- rno-miR-193b-3p
- rno-miR-9a-5p
- rno-miR-200a-3p
- rno-miR-29c-3p
- rno-miR-141-3p
- rno-miR-139-5p
- rno-miR-208a-3p
- rno-miR-27a-3p
- rno-miR-125a-5p
- rno-miR-138-5p
- rno-miR-144-3p
- rno-miR-378a-5p
- rno-miR-450a-5p
- rno-miR-132-3p
- rno-miR-378a-3p
- rno-miR-29b-3p
- rno-miR-1-3p
- rno-miR-133a-3p
- rno-let-7i-5p
- rno-miR-195-5p
- rno-miR-181c-5p
- rno-miR-344b-1-3p
- rno-miR-17-5p
- rno-miR-150-5p
